# GOCC_TRANSFORMING_GROWTH_FACTOR_BETA_LIGAND_RECEPTOR_COMPLEX

Organism: Homo sapiens
Source: MSigDB 2026.2.Hs, GO cellular component

transforming growth factor beta ligand-receptor complex

Members (5):
- PSG9 (pregnancy specific beta-1-glycoprotein 9)
- TGFBR2 (transforming growth factor beta receptor 2)
- TGFBR1 (transforming growth factor beta receptor 1)
- TGFB1 (transforming growth factor beta 1)
- TGFB3 (transforming growth factor beta 3)

Exact source: GO:0070021
